PMC3940969 F1
Homo sapiens, Enrichr library PFOCR Pathways 2023

Study: PMC3940969
Set type: genes read from a pathway figure of a published paper
Resource: https://pfocr.wikipathways.org/

Genes (9):
CCL12, CCL2, CCR2, IL6R, MYD88, TOLLIP, TRADD, TRAF2, TRAF6
